Organism: Homo sapiens
Source: miEAA, miRPathDB GO Biological process mature

microRNAs (5):
hsa-miR-221-3p hsa-miR-222-3p hsa-miR-27a-3p hsa-miR-3606-3p hsa-miR-513c-3p

microRNA set: nuclear body organization
